Organism: Homo sapiens
Source: Harmonizome dataset HMDB Metabolites of Enzymes
Set type: metabolite
Association: protein-metabolite associations by manual literature curation
Measurement: association by literature curation

Genes (34):
- APOA1 (apolipoprotein A1)
- APOA4 (apolipoprotein A4)
- APOA5 (apolipoprotein A5)
- APOB (apolipoprotein B)
- APOC3 (apolipoprotein C3)
- APOE (apolipoprotein E)
- CD36 (CD36 molecule (CD36 blood group))
- CEL (carboxyl ester lipase)
- CES1 (carboxylesterase 1)
- CETP (cholesteryl ester transfer protein)
- CPT1A (carnitine palmitoyltransferase 1A)
- CPT1B (carnitine palmitoyltransferase 1B)
- CPT2 (carnitine palmitoyltransferase 2)
- DGAT1 (diacylglycerol O-acyltransferase 1)
- DGAT2 (diacylglycerol O-acyltransferase 2)
- LIPA (lipase A, lysosomal acid type)
- LIPC (lipase C, hepatic type)
- LIPE (lipase E, hormone sensitive type)
- LIPF (lipase F, gastric type)
- LIPG (lipase G, endothelial type)
- LPL (lipoprotein lipase)
- MGLL (monoglyceride lipase)
- MOGAT1 (monoacylglycerol O-acyltransferase 1)
- MOGAT2 (monoacylglycerol O-acyltransferase 2)
- MOGAT3 (monoacylglycerol O-acyltransferase 3)
- MTTP (microsomal triglyceride transfer protein)
- P4HB (prolyl 4-hydroxylase subunit beta)
- PLB1 (phospholipase B1)
- PNLIP (pancreatic lipase)
- PNLIPRP1 (pancreatic lipase related protein 1)
- PNLIPRP2 (pancreatic lipase related protein 2 (gene/pseudogene))
- PNPLA3 (patatin like domain 3, 1-acylglycerol-3-phosphate O-acyltransferase)
- PNPLA4 (patatin like domain 4, phospholipase and triacylglycerol lipase)
- SLC27A1 (solute carrier family 27 member 1)

Gene set: TG(24:0/18:4(6Z,9Z,12Z,15Z)/18:4(6Z,9Z,12Z,15Z))
Link: http://www.hmdb.ca/metabolites/HMDB47599
